Organism: Homo sapiens
Source: Harmonizome dataset Phosphosite Textmining Biological Term Annotations
Set type: biological term
Association: protein-biological term associations by occurrence of biological term in abstracts of publications describing phosphosite on protein
Measurement: association by text-mining

Genes (54):
MED1 RPS6KB1 RELA CREB1 EGFR SETDB1 GSK3B MAP2K2 STK11 HNF4A EIF4EBP1 NOS3 SRC PPARGC1A ACACB PHB1 PDHA1 PXN RPS6KA1 CTNNB1 NR3C1 MAPK9 CEBPB EP300 RXRA
MAPK8 PTK2 ELK1 ACACA MAPK1 TP53 LEPR IRS1 SIK1 PPP1R12A RPS6 SCNN1A FOXO1 NFKBIA GSK3A MAPK14 AKT1 STAT3 MAPK3 FASN PRKAA1 MAP2K1 PPARA CCND1 NFE2L2
PRKAA2 ATF1 PPARG NFATC4

Gene set: peroxisome
A small organelle enclosed by a single membrane, and found in most eukaryotic cells. Contains peroxidases and other enzymes involved in a variety of metabolic processes including free radical detoxification, lipid catabolism and biosynthesis, and hydrogen peroxide metabolism. (Gene Ontology, GO_0005777)
